# Dnajc7

Organism: Mus musculus
Source: miEAA, NPInter mature

microRNAs (20):
mmu-miR-495-3p, mmu-miR-30b-3p, mmu-miR-338-3p, mmu-miR-339-3p, mmu-miR-381-3p, mmu-miR-193a-3p, mmu-miR-384-3p, mmu-miR-673-3p, mmu-miR-30a-3p, mmu-miR-1192, mmu-miR-302a-3p, mmu-miR-30e-3p, mmu-miR-7a-1-3p, mmu-miR-467a-3p, mmu-miR-331-3p, mmu-miR-22-3p, mmu-miR-3072-3p, mmu-miR-30c-2-3p, mmu-miR-30d-5p, mmu-miR-193b-3p
